MAP kinase tyrosine/serine/threonine phosphatase activity
Rattus norvegicus, Gene Ontology annotations

Catalysis of the reaction: MAP kinase serine/threonine/tyrosine phosphate + H2O = MAP kinase serine/threonine/tyrosine + phosphate.

Identifier: GO:0017017
Synonyms: dual-specificity MAP kinase phosphatase activity
Parent terms: is a protein tyrosine/serine/threonine phosphatase activity; is a MAP kinase phosphatase activity
Aspect: molecular function
Evidence codes: IBA biological aspect of ancestor; IDA direct assay; IEA electronic annotation; ISO sequence orthology; ISS sequence or structural similarity; TAS traceable author statement

Genes annotated directly (5):
- Dusp7 (dual specificity phosphatase 7): enables, IEA; IBA; ISO
- Dusp4 (dual specificity phosphatase 4): enables, IDA PMID:7782322; IEA
- Dusp6 (dual specificity phosphatase 6): enables, IEA; IBA; ISO
- Dusp1 (dual specificity phosphatase 1): enables, TAS PMID:11423551; IEA; ISS; ISO
- Dusp5 (dual specificity phosphatase 5): enables, IDA PMID:9699150; IEA

Genes annotated directly: enables, IEA (5):
- Dusp2 (dual specificity phosphatase 2)
- Dusp14l1 (dual specificity phosphatase 14-like 1)
- Dusp21 (dual specificity phosphatase 21)
- Dusp14 (dual specificity phosphatase 14)
- Dusp18 (dual specificity phosphatase 18)

Genes annotated directly: enables, IEA; IBA (4):
- Dusp10 (dual specificity phosphatase 10)
- Dusp8 (dual specificity phosphatase 8)
- Dusp16 (dual specificity phosphatase 16)
- Dusp9 (dual specificity phosphatase 9)
